Term: Tay-Sachs disease
Species: Homo sapiens
Database: DISEASES (Jensen lab), knowledge channel; confidence from 1 to 5
Description: A GM2 gangliosidosis that is characterized onset in infancy of developmental retardation, followed by paralysis, dementia and blindness, with death in the second or third year of life and has material basis in homozygous or compound heterozygous mutation in the alpha subunit of the hexosaminidase A gene (HEXA) on chromosome 15q23.
Identifier: DOID:3320
Synonyms: amaurotic familial idiocy; B variant GM2 gangliosidosis; deficiency disease hexosaminidase A; Gangliosidosis G(M2), Type I; Gangliosidosis, GM2, type I (B variant); GM2-GANGLIOSIDE ACCUMULATION
Parent terms: is a GM2 gangliosidosis
Child terms with annotated genes: GM2 gangliosidosis, AB variant (1)

Genes annotated directly (1):
- HEXA (hexosaminidase subunit alpha): confidence 5, MedlinePlus

Further genes annotated to more specific terms (1):
- GM2A (ganglioside GM2 activator)
